# MRL_SYKi_NC

Organism: Homo sapiens
Source: Probes & Drugs

Targets (4):
- GABRA1 (gamma-aminobutyric acid type A receptor subunit alpha1): biochemical pActivity 6.11
- HTR2B (5-hydroxytryptamine receptor 2B): biochemical pActivity 5.98
- SLC6A3 (solute carrier family 6 member 3): biochemical pActivity 5.0
- SYK (spleen associated tyrosine kinase): biochemical pActivity 5.33
